phospholipid transport
Sus scrofa, Gene Ontology annotations

The directed movement of phospholipids into, out of or within a cell, or between cells, by means of some agent such as a transporter or pore. Phospholipids are any lipids containing phosphoric acid as a mono- or diester.

Identifier: GO:0015914
Parent terms: is a lipid transport; is a organophosphate ester transport
Child terms with annotated genes: phospholipid transfer to membrane (3); aminophospholipid transport (4); phospholipid efflux (13); phospholipid translocation (46); lysophospholipid transport (2); intermembrane phospholipid transfer (6); ceramide 1-phosphate transport (4)
Aspect: biological process
Evidence codes: IBA biological aspect of ancestor; IEA electronic annotation; ISS sequence or structural similarity

Genes annotated directly (2):
- MTTP (microsomal triglyceride transfer protein): involved in, IEA; ISS
- OSBPL5 (oxysterol binding protein like 5): involved in, IBA; IEA

Genes annotated directly: involved in, IBA (6):
PRELID1, PLTP, PRELID3B, A0A286ZPP1, PRELID2, A0A8W4FFD2

Genes annotated directly: involved in, IEA (30):
ABCA3 ATP10A ATP10B ATP10D ATP11A ATP11B ATP11C ATP8A1 ATP8B1 ATP8B2 ATP8B3 ATP8B4 ATP9A ATP9B ESYT1 LOC100156421 LOC100523747 LOC100625134 OSBP OSBPL8 PITPNA PITPNB PITPNC1 PITPNM1 PITPNM2
SCARB1 TMEM63B VPS13A VPS13C VPS13D

Further genes annotated to more specific terms (51):
- A0A287AE00
- A0A5G2R6H6
- ABCA1 (ATP binding cassette subfamily A member 1)
- ABCA12 (ATP binding cassette subfamily A member 12)
- ABCA4 (ATP binding cassette subfamily A member 4)
- ABCA7 (ATP binding cassette subfamily A member 7)
- ABCB1 (ATP-binding cassette, sub-family B (MDR/TAP), member 1)
- ABCC1 (ATP binding cassette subfamily C member 1)
- ABCG1 (ATP binding cassette subfamily G member 1)
- ANO3 (anoctamin 3)
- ANO4 (anoctamin 4)
- ANO5 (anoctamin 5)
- APOA1 (apolipoprotein A1)
- APOA4 (apolipoprotein A4)
- APOA5 (apolipoprotein A5)
- APOC3 (apolipoprotein C3)
- APOE (apolipoprotein E)
- ATG9A (autophagy related 9A)
- ATG9B (autophagy related 9B)
- BSP1 (binder of sperm 1)
- BSPH1 (binder of sperm protein homolog 1)
- CDC50A (cell division cycle 50 P4-ATPase accessory subunit A)
- CDC50B (cell division cycle 50 P4-ATPase accessory subunit B)
- CLPTM1L (CLPTM1 like)
- ELSPBP1 (epididymal sperm binding protein 1)
- GLTP (glycolipid transfer protein)
- GLTPD2 (glycolipid transfer protein domain containing 2)
- I3LV60
- MFSD2A (MFSD2 lysolipid transporter A, lysophospholipid)
- NME4 (NME/NM23 nucleoside diphosphate kinase 4)
- OSBPL10 (oxysterol binding protein like 10)
- OSBPL11 (oxysterol binding protein like 11)
- OSBPL9 (oxysterol binding protein like 9)
- P2RX7 (purinergic receptor P2X 7)
- PLEKHA8 (pleckstrin homology domain containing A8)
- PLSCR1 (phospholipid scramblase 1)
- PLSCR3 (phospholipid scramblase 3)
- PLSCR4 (phospholipid scramblase 4)
- PLSCR5 (phospholipid scramblase family member 5)
- SERINC5 (serine incorporator 5)
- SLC66A2 (solute carrier family 66 member 2)
- SPNS1 (SPNS lysolipid transporter 1, lysophospholipid)
- STARD7 (StAR related lipid transfer domain containing 7)
- TMEM41B (transmembrane protein 41B)
- TRIAP1 (TP53 regulated inhibitor of apoptosis 1)
- TRPC5 (transient receptor potential cation channel subfamily C member 5)
- VAT1 (vesicle amine transport 1)
- XKR4 (XK related 4)
- XKR6 (XK related 6)
- XKR7 (XK related 7)
- XKR8 (XK related 8)
